Organism: Homo sapiens
Source: ChEA3 tissue library, adipose
Content: genes co-expressed with the factor in samples of this tissue

Co-expressed genes (300):
FAM193A MTCL2 EP300 SPEN CREBBP SRCAP POM121 SRRM2 LARP1 HECTD4 PCNT HCFC1 CDC42BPB GPATCH8 NUP214 KMT2D ERC1 DIDO1 ANKRD11 MEF2D NCOA6 POM121C ZNF609 KANSL1 SEC16A
SETD5 PRRC2B PRPF8 SIN3A ARHGAP35 ZNF592 PROSER3 YLPM1 BAZ2A KMT2A CREB3L2 POLR2A MAP4 CLASP1 HNRNPUL1 ZMIZ1 SMARCC2 GATAD2B ATXN2 DNHD1 KDM2A SAMD4B PRDM2 SCAF4 RP11-274B21.1
SFSWAP SMCR8 NFIC WNK1 USP36 MED12 HIPK2 MAML3 POLE PHF2 HUWE1 KLC1 BRD4 TMEM63A PLEKHM1 MAML1 KMT2E PEAK1 ARHGAP17 CDC42BPA SZT2 KAT6B FAM120B EP400 CLEC16A
PI4KA TMEM131 ARHGEF11 HERC2 EP400P1 PTPN14 UBR4 STAG3 ZHX2 CBFA2T2 DPF2 BRPF3 HTT ZNF618 TRRAP ABR ABI2 USP42 PHACTR4 ARID1A AUTS2 TLN1 GGA3 KDM3B PRR12
CNOT4 MLXIP HYPK PRRC2A BCAS3 SUPT6H MICAL3 NHSL2 PKD1P6 RILPL1 SETD1B PHF21A NPIPB4 BPTF EHMT1 PCDHGB7 TTC28 LARP4B SP2 RBM28 HIVEP1 CBX5 UVSSA SYNRG ZCCHC14
SPDYE16 BICRA TCF20 STXBP1 NFIX ATXN2L ZSCAN25 EPS15L1 FOXK1 PML MAVS TMEM106A DOCK1 HSPG2 ZFYVE26 PRRC2C TJP1 KMT2C MNT ZNF532 MPRIP ZFHX4 SNRNP200 AKNA PCDH1
WASF2 ASH1L AGAP1 KANSL3 CDK12 GARRE1 PCDHB13 TUT4 SETD1A TREH CCDC57 CHD6 GIGYF2 ZZEF1 RERE PRDM15 BOD1L1 NRDE2 NUMA1 TAPBP CABIN1 SAFB2 SAP130 GSE1 WIPF2
SNX33 KAT6A PTPRS MRNIP ARHGEF10 MBD5 TRPV1 BCL9L PLEKHM1P1 PPP1R13B GAB2 NBPF9 RNF216 ATN1 CCDC97 PHLPP1 RNF214 WWC3 BRD10 ALMS1 ZNF587 ATF7 TNS2 RUNX1T1 DLG5
ZNF814 NCOR2 MPV17L MDC1 KCNC4 RNF213 MRTFA POLR2J3 AC141586.5 DYNC1H1 FLNB NPIPA1 NOL4L ZNF407 VPS13D RREB1 TNRC18 ERICH1 PPP1R10 RGP1 AC090094.1 AFF1 RAI1 IGF2R VPS13B
AC073333.1 RP11-206L10.2 NF1 DIP2A MED14 C2CD3 WTIP KANK2 PIK3C2B ORAI2 TCAF2 ARHGAP31 TRAPPC9 MAML2 ZNF236 TAF3 CYB5R5 TTC34 HIP1 NFX1 FBXL7 WDR27 FYCO1 FBXL20 WDFY2
SRRM1 ST3GAL2 GON4L STAG3L3 CDK5RAP2 ATP11A MTRFR MYCBP2 MCM3AP BICRAL CFLAR PLXND1 ZNF264 CCDC30 ARHGEF9 STARD9 WASH5P TNS1 MYORG NIPBL MECP2 UBAP1L ARID1B GOSR1 BAZ1B
IGF1R ANKLE2 SMG7 ANKRD36B ARHGEF5 GJC1 SHROOM4 NCBP3 DPY19L2P2 ECE1 SPECC1L ANKRD17 DUSP8P5 FBXL18 MLLT10 NCOA1 PATE4 TENT4A UTRN PHF12 VPS39 CAMTA2 PACS1 ZNF366 AAK1

Transcription factor: ZNF142 (zinc finger protein 142)
